abnormal glycoprotein glycan structure in endoplasmic reticulum lumen
Schizosaccharomyces pombe, PomBase single-locus phenotype annotations

A phenotype in which the structure of the glycan moiety of a nascent glycoprotein in the endoplasmic reticulum lumen differs from wild type.

Identifier: FYPO:0006273
Synonyms: abnormal glycoprotein glycan structure in ER lumen
Parent terms: is a abnormal glycoprotein glycan structure

Genes whose perturbation gives this phenotype (1):
- hut1 (UDP-galactose transporter HUT1): hut1delta (deletion, Substance quantification) PMID:27587357
